Organism: Homo sapiens
Source: Enrichr library DisGeNET
Set type: genes associated with a disease
Resource: https://www.disgenet.org

Genes (20):
WNK4, BEST1, PVALB, DMD, CD69, SLC12A1, SLC12A3, TESC, TRPV5, AGT, TSC1, DBP, CLCNKB, KCNJ1, DNMT1, CASR, STK39, REN, ARHGEF25, RGS2

Gene set: Gitelman Syndrome
